Ciliary landscape
Homo sapiens, Harmonizome dataset WikiPathways Pathways 2024

Link: https://www.wikipathways.org/pathways/WP4352.html
Set type: pathway
Association: protein-pathway associations from curated pathways
Measurement: association by literature curation

Genes (215):
CTSA, TFAP2C, PSMD7, IFT27, PSMD8, IFT88, VIM, ANKS6, MCM7, EHBP1, COPS6, MSH2, PSMC4, MAEA, CEP170, DDX5, NEFM, IFT57, EXOC5, NEK7, EXOC6B, ARFGAP3, SNRPB2, DYNC2I2, EXOC6,
BBS1, DYNLRB2, CCDC40, BBS9, RPGR, IFT25, EIF5B, DYNLT1, ARMC8, MAPRE2, COPS7B, CEP97, EXOC7, IFT74, TMED1, COPS8, WNK1, IFT172, RAC1, MYL6B, IFT70A, EFHC2, EXOSC9, MCM2, IFT54,
AGPAT2, IQGAP1, EXOC4, CDR2, IFT46, RAB2A, DCAF7, SSNA1, COPS3, DOCK5, CD2BP2, ANKS3, RAB8A, NFKB1, CEP290, MCM9, PAFAH1B1, MCM5, DGKE, FUZ, CNOT10, TBC1D4, IFT70B, BBS2, NUP133,
UBE2D2, EHD3, COPS5, CNOT9, GID8, DCAF11, ERF, DVL3, RMND5B, IFT43, CNOT6L, CAMK2A, COPS2, UQCC1, DYNLRB1, ECHS1, TTC8, IFT122, MCM3, SPATA7, IFT38, DYNLL2, MYL6, ZYG11B, NUP88,
DYNLT2B, XPNPEP3, WHRN, YAP1, GID4, NINL, MKS1, INTU, AIMP1, HDAC2, BBS7, IFT81, NUDC, TFAP2A, CNOT1, PGRMC2, DYNC1I2, AFG3L2, RMND5A, IFT80, HDAC1, EXOC1, ZMYND19, SMC4, IFT56,
CBS, TFAP2B, STOM, CALM1, ARHGDIA, IFT20, RNGTT, RANBP9, ARL8B, RANBP10, IFT52, COPS7A, GLA, TFAP2E, LOC102724560, EXOSC2, COPS4, MCM8, MCM10, PSMC6, YPEL5, IFT140, DYNLL1, NDUFA5, NEK8,
RBM14, DNPEP, AAR2, MCM4, LCA5, HTRA2, CDH23, LZTFL1, APC, EXOSC7, MKLN1, TFAP2D, IQCB1, RALB, MCM6, NME8, IQGAP2, VAPB, LRPPRC, USH1C, BBS5, CREBBP, RABEP2, RB1, IQGAP3,
EXOC8, EXOC2, CTNNB1, EXOSC4, H3-3A, RAB3IL1, LCN2, RAB21, DYNC1H1, PSMD13, EXOC3, MFAP1, TIPRL, ACSL3, BBIP1, LSM4, EIPR1, COX6C, CTBP2, UBE2H, EFTUD2, RAB14, SNAP29, DYNLT3, WEE1,
NDUFA9, RHBDD2, CNOT12, POM121, IFT22, WDR26, APMAP, PSMD12, NEFL, BBS4, VPS4A, GLB1, GDI1, DYNC2I1, DYNC1LI1
